GO term: O6-alkylguanine-DNA binding
Species: Candida albicans SC5314
Database: Gene Ontology annotations
Description: Binding to an O6-alkylguanine adduct in DNA.
Identifier: GO:0032132
Parent terms: is a alkylated DNA binding
Aspect: molecular function
Evidence codes: IEA electronic annotation

Genes annotated directly (1):
- CAALFM_CR10000CA (uncharacterized protein): enables, IEA
